# ADP:phosphate antiporter activity

Organism: Mus musculus
Source: Gene Ontology annotations
Aspect: molecular function
Evidence codes: EXP inferred from experiment; IBA biological aspect of ancestor; IEA electronic annotation; ISO sequence orthology; ISS sequence or structural similarity

Enables the transfer of ADP from one side of a membrane to the other according to the reaction: ADP(out) + phosphate(in) = ADP(in) + phosphate(out).

Genes annotated directly (3):
- Slc25a23 (solute carrier family 25 (mitochondrial carrier; phosphate carrier), member 23): enables, ISS; IBA; IEA; ISO
- Slc25a41 (solute carrier family 25, member 41): enables, EXP PMID:18928449; IBA
- Slc25a24 (solute carrier family 25 (mitochondrial carrier, phosphate carrier), member 24): enables, ISS; IBA; IEA; ISO

Identifier: GO:0140988
Synonyms: ADP:inorganic phosphate antiporter activity; inorganic phosphate:ADP antiporter activity
Parent terms: is a ADP transmembrane transporter activity; is a organophosphate:phosphate antiporter activity
